Organism: Gallus gallus
Source: Gene Ontology annotations
Aspect: biological process
Evidence codes: IBA biological aspect of ancestor; IEA electronic annotation

Genes annotated directly (2):
- SARM1 (sterile alpha and TIR motif containing 1): involved in, IBA; IEA
- NUDT12 (nudix hydrolase 12): involved in, IBA; IEA

GO term: NAD+ catabolic process
The chemical reactions and pathways resulting in the breakdown of nicotinamide adenine dinucleotide (NAD+), a coenzyme that interconverts with its reduced form, NADH, in many redox and catabolic reactions.
Identifier: GO:0019677
Synonyms: NAD (oxidized) catabolic process; NAD (oxidized) catabolism; NAD (reduced) catabolic process; NAD (reduced) catabolism; NAD breakdown; NAD catabolic process
Parent terms: is a purine nucleotide catabolic process; is a pyridine nucleotide catabolic process; is a NAD+ metabolic process
